Set: mitochondrial ribosome
Species: Homo sapiens
Database: Harmonizome dataset GO Cellular Component Annotations
Description: A ribosome found in the mitochondrion of a eukaryotic cell; contains a characteristic set of proteins distinct from those of cytosolic ribosomes. (Gene Ontology, GO_0005761)
Link: http://amigo.geneontology.org/amigo/term/GO:0005761
Set type: cellular component
Association: gene-cellular component associations from curated gene annotations
Measurement: association by literature curation

Genes (23):
- MTG2 (mitochondrial ribosome associated GTPase 2)
- MRPL37 (mitochondrial ribosomal protein L37)
- MRPL9 (mitochondrial ribosomal protein L9)
- MRPL48 (mitochondrial ribosomal protein L48)
- MRPL32 (mitochondrial ribosomal protein L32)
- MRPL13 (mitochondrial ribosomal protein L13)
- MRPL40 (mitochondrial ribosomal protein L40)
- MRPL49 (mitochondrial ribosomal protein L49)
- MRPL20 (mitochondrial ribosomal protein L20)
- MRPL28 (mitochondrial ribosomal protein L28)
- MRPL11 (mitochondrial ribosomal protein L11)
- MRPS22 (mitochondrial ribosomal protein S22)
- MRPL18 (mitochondrial ribosomal protein L18)
- MRPL34 (mitochondrial ribosomal protein L34)
- MRPS12 (mitochondrial ribosomal protein S12)
- MRPL57 (mitochondrial ribosomal protein L57)
- MRPL43 (mitochondrial ribosomal protein L43)
- DAP3 (death associated protein 3)
- MRPS14 (mitochondrial ribosomal protein S14)
- MRPL39 (mitochondrial ribosomal protein L39)
- MRPL51 (mitochondrial ribosomal protein L51)
- MTG1 (mitochondrial ribosome associated GTPase 1)
- MRPL35 (mitochondrial ribosomal protein L35)
